Organism: Homo sapiens
Source: ChEA3 tissue library, osteoblast
Content: genes co-expressed with the factor in samples of this tissue

Co-expressed genes (299):
NIPAL4 MAGEL2 ZCCHC3 ZFPM1 FZD2 MAMDC2 DNM1 HOXC12 SLC39A1 FBN2 ADGRA2 CHST7 GRAMD1A PTK7 CEBPB ITM2C NYAP1 BMF SOCS1 SOX12 OBSCN EGLN2 AC234582.2 PLB1 IL32
ZNF775 ANO4 CHKB-CPT1B UBALD1 ZNF703 COL7A1 TWIST1 TMEM132A ADRA1B LMTK3 SALL1 CITED4 TTYH3 AMN SPRY1 SRRM3 CBX8 THAP11 PCDH8P1 SLC5A2 OTULINL TRIP10 IDH2 POR GBGT1
ZC3H3 RTN2 PIM3 C1QTNF1 IRS2 SFRP1 AGRN MIA-RAB4B TLE1 CLIC6 ARAP3 MEIS3 GYPC LRRC24 GRK5 CNNM1 MGAT1 SAA2-SAA4 EHD3 TRIP6 CRABP1 MBL3P OPRL1 IL15RA TSPOAP1
RPL36A-HNRNPH2 CSPG4P5 IRAK3 FOXF1 RP11-1035H13.3 RASL11B HIF3A TPRA1 SIX5 HSD11B1 CHST2 APCDD1 PAX3 RIPOR3 NELFA BRINP2 CTD-2576F9.1 GRIN2D SLC10A6 AC114755.3 SOD3 ADH1B EPHB6 SLC22A17 TCIM
BHLHE22 CIMAP1B RASSF4 ALDH1A1 DAB1 SIM1 CDC42EP4 RP11-329A14.1 LDB1 ZNF444 ISL2 ZNF519P3 CFAP126 POU2AF3 HSD17B1 RAB11B TNFRSF10C OSR2 CLDN7 INTS15 CPT1B AEBP1 PMS2P7 REXO1L2P RP11-578F21.10
CHRDL1 S1PR3 PTK2B TNIP2 MIR1915HG ARHGEF25 STAT5B XPC ATXN7L2 LRRC47 COL27A1 MAOA ADCY3 NFKBIA GLUL GPRC5B RP11-78F17.3 FAM171A2 KCNIP3 AR RGS2 RASGRP2 MTA1 TWIST2 FOXF2
IRF2BPL BAX TMEM205 F10 CD79B RSPO3 NYNRIN SOD2 SFMBT2 MARCHF10 ROM1 PRSS59P GALNT15 OR7E4P HYAL2 HSPB3 OR7D4 RASL12 ADM TRIM6-TRIM34 COL18A1 SORBS1 TCF21 METTL25B KCNJ8
TTTY25P TLE1P1 PRIMA1 PRR5 MED29 NECTIN2 FBLN2 TYMP PF4V1 TBX4 ST3GAL4 AADACL4 TLR2 CYP7B1 C3 CTBP1 RHOU DLG4 ADH1A PTPRU SAA2 SH3BP2 ZNF358 ALG12 WNT2
PLXNC1 TRAF7 PLEKHA6 PISD TMEM25 ASTN1 NDN TBX5 CPXM1 ACSS1 CDX1 MASP1 RAB3D SHC3 RP11-589F5.4 PGS1 CTU1 CPXM2 TBKBP1 SIRPAP1 OLFM4 RASL11A ECE1 ITPKC OAF
ACVRL1 TMEM161A TAB1 ADAM33 STARD3 LINC02572 APBA3 KLHDC8B AGTRAP CYP19A1 SHISA5 PSD SNX19P2 TMEM79 FBLN1 PRICKLE3 KRT8P48 SLC39A8 CEBPD CSNK1D RP11-111F16.2 CCDC102A PDZK1IP1 CSNK1E RP11-182J1.14
PROC PLCH1 ZBTB16 ECEL1P2 MEIS1 STRA6 ATXN7L3 SPATA2 RNF44 SYPL2 FYB1 TMUB1 NAMPTP1 TRABD CPT1C OBSCN-AS1 SLC6A15 HSD17B1P1 AC098831.4 FAM167B CAND2 PLCD3 PNMA8B RABAC1 SAFB
BBC3 ECH1 TGFBR3L CHST14 UPF1 MYPOP RP11-15E1.6 MYO16 ADGRD1 OR13C2 GPAA1P2 BCRP1 FBXO46 CHRM2 TAF6 TIGD5 NR2F6 WDR24 PDK4 EDNRB RP11-54F2.1 BATF2 SIN3B HDAC1

Transcription factor: EBF4 (EBF transcription factor 4)
